Organism: Danio rerio
Source: FishEnrichr library KEGG 2019
Set type: genes taking part in a curated pathway

Genes (34):
aldh6a1, aldh3a2b, aldh3a1, aldh16a1, acadm, gad3, sms, aldh9a1b, aldh1a3, aldh3b4, hadhab, gad2, abat, paox1, ehhadh, dpys, hadhaa, aldh3a2a, aldh3b1, mlycd, aldh9a1a.1, smox, upb1, dpydb, aldh2.2,
gad1b, aldh2.1, cndp2, hibch, gad1a, aoc2, aldh7a1, srm, echs1

Gene set: beta-Alanine metabolism
